Organism: Mus musculus
Source: Enrichr library MGI Mammalian Phenotype 2017
Set type: genes associated with a phenotype

Genes (71):
- Tgfbr3 (transforming growth factor, beta receptor III)
- Eef2k (eukaryotic elongation factor-2 kinase)
- Safb (scaffold attachment factor B)
- Klhl20 (kelch-like 20)
- Cdkn1c (cyclin dependent kinase inhibitor 1C)
- Fancc (Fanconi anemia, complementation group C)
- Chst8 (carbohydrate sulfotransferase 8)
- Mcph1 (microcephaly, primary autosomal recessive 1)
- Il11ra1 (interleukin 11 receptor subunit alpha 1)
- Arid5b (AT-rich interaction domain 5B)
- Slc9a2 (solute carrier family 9 (sodium/hydrogen exchanger), member 2)
- Zfhx3 (zinc finger homeobox 3)
- Lmx1a (LIM homeobox transcription factor 1 alpha)
- Arhgdia (Rho GDP dissociation inhibitor alpha)
- Nrip1 (nuclear receptor interacting protein 1)
- Sms (spermine synthase)
- Irs4 (insulin receptor substrate 4)
- Chst14 (carbohydrate sulfotransferase 14)
- Lhx3 (LIM homeobox protein 3)
- Elovl4 (ELOVL fatty acid elongase 4)
- Msi2 (musashi RNA-binding protein 2)
- Gnptab (N-acetylglucosamine-1-phosphate transferase, alpha and beta subunits)
- Socs2 (suppressor of cytokine signaling 2)
- En1 (engrailed 1)
- Kiss1r (KISS1 receptor)
- Nsun2 (NOL1/NOP2/Sun domain family member 2)
- Nos3 (nitric oxide synthase 3, endothelial cell)
- Col17a1 (collagen, type XVII, alpha 1)
- Adcy3 (adenylate cyclase 3)
- Dkc1 (dyskeratosis congenita 1, dyskerin)
- Lats1 (large tumor suppressor)
- Cln3 (CLN3 lysosomal/endosomal transmembrane protein, battenin)
- Ebf2 (early B cell factor 2)
- Spta1 (spectrin alpha, erythrocytic 1)
- Marcksl1 (MARCKS-like 1)
- Cpeb1 (cytoplasmic polyadenylation element binding protein 1)
- Col1a1 (collagen, type I, alpha 1)
- Adra2b (adrenergic receptor, alpha 2b)
- Comt (catechol-O-methyltransferase)
- Sox8 (SRY (sex determining region Y)-box 8)
- Smarcad1 (SNF2 related chromatin remodeling ATPase with DExD box 1)
- Ikbkg (inhibitor of kappaB kinase gamma)
- F2r (coagulation factor II thrombin receptor)
- Bmp4 (bone morphogenetic protein 4)
- Egfr (epidermal growth factor receptor)
- Grid2 (glutamate receptor, ionotropic, delta 2)
- Hexb (hexosaminidase B)
- Cdo1 (cysteine dioxygenase 1, cytosolic)
- Ptgs2 (prostaglandin-endoperoxide synthase 2)
- Spo11 (SPO11 initiator of meiotic double stranded breaks)
- Csf2 (colony stimulating factor 2 (granulocyte-macrophage))
- Rad50 (RAD50 double strand break repair protein)
- Grm1 (glutamate receptor, metabotropic 1)
- Zfx (zinc finger protein X-linked)
- Apc2 (APC regulator of WNT signaling pathway 2)
- Smad3 (SMAD family member 3)
- Usp42 (ubiquitin specific peptidase 42)
- Elavl4 (ELAV like RNA binding protein 4)
- Syt7 (synaptotagmin VII)
- Cenpb (centromere protein B)
- Ccne2 (cyclin E2)
- Ubr2 (ubiquitin protein ligase E3 component n-recognin 2)
- Slc9a1 (solute carrier family 9 (sodium/hydrogen exchanger), member 1)
- Mitf (melanogenesis associated transcription factor)
- Cdk4 (cyclin dependent kinase 4)
- Sycp2 (synaptonemal complex protein 2)
- Gria3 (glutamate receptor, ionotropic, AMPA3 (alpha 3))
- Rora (RAR-related orphan receptor alpha)
- Ap3d1 (adaptor-related protein complex 3, delta 1 subunit)
- Cdk2 (cyclin dependent kinase 2)
- Oca2 (oculocutaneous albinism II)

Gene set: MP:0002161 abnormal fertility/fecundity
